Organism: Drosophila melanogaster
Source: Alliance of Genome Resources disease annotations
Evidence codes: IEA electronic annotation

Associated genes (21):
- Prip (prip): marker via orthology, IEA based on Aqp1 (Rno)
- BicC (Bicaudal C): implicated via orthology, IEA based on Bicc1 (Mmu)
- nompB (no mechanoreceptor potential B): implicated via orthology, IEA based on Ift88 (Mmu)
- Eglp4 (Entomoglyceroporin 4): marker via orthology, IEA based on Aqp1 (Rno)
- CG15923 (uncharacterized protein): implicated via orthology, IEA based on Tmem67 (Rno)
- Ae2 (Anion exchanger 2): marker via orthology, IEA based on Slc4a2 (Rno)
- twe (twine): implicated via orthology, IEA based on Cdc25a (Rno) | marker via orthology, IEA based on CDC25A (Hsa), Cdc25a (Rno)
- dnd (dead end): implicated via orthology, IEA based on Arl3 (Mmu)
- mTor (mechanistic Target of rapamycin): implicated via orthology, IEA based on Mtor (Rno)
- Alg9 (ALG9, alpha-1,2-mannosyltransferase): implicated via orthology, IEA based on ALG9 (Hsa)
- niki (nimA-like kinase): implicated via orthology, IEA based on Nek8 (Mmu)
- Cyp4d21 (Cytochrome P450 4d21): marker via orthology, IEA based on Cyp4a2 (Rno)
- Eglp2 (Entomoglyceroporin 2): marker via orthology, IEA based on Aqp1 (Rno)
- Acer (Angiotensin-converting enzyme-related): marker via orthology, IEA based on Ace (Rno)
- Akt (Akt kinase): implicated via orthology, IEA based on Akt1 (Rno)
- DZIP1 (DZIP1): implicated via orthology, IEA based on Dzip1l (Mmu)
- Cyp4d20 (Cytochrome P450 4d20): marker via orthology, IEA based on Cyp4a2 (Rno)
- Ance (Angiotensin converting enzyme): marker via orthology, IEA based on Ace (Rno)
- Drip (drip): marker via orthology, IEA based on Aqp1 (Rno)
- Eglp3 (Entomoglyceroporin 3): marker via orthology, IEA based on Aqp1 (Rno)
- stg (string): marker via orthology, IEA based on CDC25A (Hsa), Cdc25a (Rno) | implicated via orthology, IEA based on Cdc25a (Rno)

Disease: autosomal recessive polycystic kidney disease
A polycystic kidney disease characterized by the presence of multiple cysts located in the kidney resulting from ciliopathy that disrupts the function of primary cilium, inherited in an autosomal recessive fashion.
Identifier: DOID:0110861
Synonyms: AR-PKD; ARPKD; autosomal recessive polycystic kidney; polycystic kidney disease, infantile, type I
Parent terms: is a autosomal recessive disease; is a polycystic kidney disease
Child terms with annotated genes: polycystic kidney disease 5 (1)
